GO term: spermatogenesis
Organism: Caenorhabditis elegans
Source: Gene Ontology annotations
Aspect: biological process
Evidence codes: IBA biological aspect of ancestor; IEA electronic annotation; IGI genetic interaction; IMP mutant phenotype
The developmental process by which male germ line stem cells self renew or give rise to successive cell types resulting in the development of a spermatozoa.
Identifier: GO:0007283
Synonyms: generation of spermatozoa
Parent terms: is a developmental process involved in reproduction; is a male gamete generation
Child terms with annotated genes: spermatocyte division (2); spermatid differentiation (22)

Genes annotated directly (39):
- alg-4 (Putative protein tag-76): involved in, IGI with alg-3 PMID:20133686; IMP PMID:20133686; IGI with alg-3 PMID:24360276; IGI with alg-3 PMID:38967024
- ubxn-2 (SEP domain-containing protein;UBX domain-containing protein;UBX domain-containing protein 2): involved in, IGI with ubxn-3, ubxn-1 (has input tra-1) PMID:20977550
- simr-1 (Protein simr-1): involved in, IMP PMID:32338603
- alg-3 (Argonaute (plant)-Like Gene): involved in, IGI with alg-4 PMID:20133686; IMP PMID:20133686; IGI with alg-4 PMID:24360276; IGI with alg-3 PMID:24360276; 1 more
- phb-2 (Mitochondrial prohibitin complex protein 2): involved in, IMP PMID:12794069; IEA
- elpc-3 (Elongator complex protein 3): involved in, IGI with tut-1 PMID:19593383
- rnp-1 (RNA-binding protein rnp-1): involved in, IGI with fog-3, unc-13 PMID:25261697
- tut-1 (Cytoplasmic tRNA 2-thiolation protein 1): involved in, IGI with elpc-2 PMID:19593383; IGI with elpc-1 PMID:19593383
- rrf-3 (RNA-directed RNA polymerase): involved in, IMP PMID:7056795
- fer-1 (C2 domain-containing protein;Sperm vesicle fusion protein fer-1): involved in, IMP PMID:7056795
- phb-1 (Mitochondrial prohibitin complex protein 1): involved in, IMP PMID:12794069; IEA
- rsp-1 (putative splicing factor, arginine/serine-rich 1): involved in, IGI with rsp-2 PMID:10906451
- unc-13 (Phorbol ester/diacylglycerol-binding protein unc-13;Protein kinase C): involved in, IGI with fog-3, rnp-1 PMID:25261697
- rsp-2 (putative splicing factor, arginine/serine-rich 2): involved in, IGI with rsp-1 PMID:10906451
- cpb-1 (Cytoplasmic polyadenylation element-binding protein 1): involved in, IMP PMID:11040214; IBA
- eri-3 (Reverse transcriptase domain-containing protein): involved in, IMP PMID:7196361
- nhr-23 (Nuclear hormone receptor family member nhr-23): involved in, IMP PMID:33060131
- uba-1 (E1 ubiquitin-activating enzyme): involved in, IMP PMID:18636104
- rpn-10 (26S proteasome non-ATPase regulatory subunit 4): involved in, IGI with ufd-2 PMID:17050737; IMP PMID:17050737
- elpc-1 (Elongator complex protein 1): involved in, IGI with tut-1 PMID:19593383
- ubxn-3 (UBX domain-containing protein 3): involved in, IGI with ubxn-2, ubxn-1 (has input tra-1) PMID:20977550
- spe-5 (V-type proton ATPase subunit B 2): involved in, IMP PMID:22446317
- cpb-2 (Cytoplasmic polyadenylation element-binding protein 2): involved in, IBA
- prg-1 (Piwi-like protein 1): involved in, IMP PMID:9851978; IBA
- ubxn-1 (UBX domain-containing protein 1): involved in, IGI with ubxn-3, ubxn-2 (has input tra-1) PMID:20977550
- tra-1 (Sex-determining transformer protein 1): involved in, IMP PMID:11250902
- cbp-1 (Protein cbp-1): involved in, IMP PMID:11040214
- abl-1 (F-actin binding domain-containing protein;Tyrosine-protein kinase;Tyrosine-protein kinase abl-1): involved in, IMP PMID:11076749
- fog-2 (F-box domain-containing protein): involved in, IGI with UniProtKB:G5ED29 PMID:15342467; IMP PMID:15342467; IMP PMID:25261697
- fog-3 (Anti-proliferative protein domain-containing protein): involved in, IGI with unc-13, rnp-1 PMID:25261697; IMP PMID:7713418
- spe-15 (Myosin VI cargo binding domain-containing protein;Myosin motor domain-containing protein): involved in, IMP PMID:3197956
- tag-250 (Putative protein tag-250): involved in, IBA
- puf-8 (PUM-HD domain-containing protein): involved in, IMP PMID:12546787
- gld-3 (Defective in germ line development protein 3): involved in, IMP PMID:12431376
- asfl-1 (putative histone chaperone asf-1-like protein): involved in, IMP PMID:19233156
- ego-1 (RNA-directed RNA polymerase): involved in, IMP PMID:10704412
- spe-44 (Transcription regulator spe-44): involved in, IMP PMID:22570621
- atx-2 (Ataxin-2 homolog;Sm domain-containing protein): involved in, IGI with fog-2 PMID:15342467
- spe-6 (Serine/threonine-protein kinase spe-6): involved in, IMP PMID:12019230; IMP PMID:8417991

Further genes annotated to more specific terms (21):
- C27D6.11 (Protein kinase domain-containing protein)
- cfap-20 (Cilia- and flagella-associated protein 20)
- dhc-3 (Dynein Heavy Chain)
- elt-1 (GATA-type domain-containing protein;Transcription factor elt-1)
- ife-1 (Eukaryotic translation initiation factor 4E-1;eIF-4F 25 kDa subunit)
- spe-10 (Palmitoyltransferase spe-10)
- spe-12 (uncharacterized protein)
- spe-17 (Spermatogenesis-defective protein spe-17)
- spe-19 (CX domain-containing protein)
- spe-27 (Spermatocyte protein spe-27)
- spe-29 (uncharacterized protein)
- spe-39 (Spermatogenesis-defective protein 39)
- spe-4 (Presenilin spe-4)
- spe-8 (Spermatocyte protein spe-8)
- sqv-8 (Galactosylgalactosylxylosylprotein 3-beta-glucuronosyltransferase sqv-8)
- swm-1 (Serine protease inhibitor swm-1)
- tag-344 (Protein kinase domain-containing protein)
- try-5 (Trypsin-like protease try-5)
- vps-33.2 (Vacuolar protein sorting-associated protein 33B)
- Y38H8A.4 (Protein kinase domain-containing protein)
- zipt-7.1 (Zinc transporter zipt-7.1)
